shikimate 3-dehydrogenase (NADP+) activity
Aspergillus nidulans FGSC A4, Gene Ontology annotations

Catalysis of the reaction: shikimate + NADP+ = 3-dehydroshikimate + NADPH + H+.

Identifier: GO:0004764
Parent terms: is a oxidoreductase activity, acting on the CH-OH group of donors, NAD or NADP as acceptor
Aspect: molecular function
Evidence codes: IBA biological aspect of ancestor; IDA direct assay; IEA electronic annotation

Genes annotated directly (4):
- qutR: enables, IEA
- aromA: enables, IEA
- qutB: enables, IDA PMID:1320381; IBA; IEA
- ANIA_08886 (repressor protein): enables, IEA
